Porphyria due to ALA dehydratase deficiency
Homo sapiens, Orphanet rare diseases and associated genes

A rare acute hepatic porphyria characterized by neurovisceral attacks without skin symptoms.

Identifier: ORPHA:100924
Parent terms: is a Acute hepatic porphyria

Associated genes (1):
- ALAD (aminolevulinate dehydratase): disease-causing germline mutation(s), PMID:2063868 PMID:16343966
